GO term: regulation of type I interferon-mediated signaling pathway
Species: Rattus norvegicus
Database: Gene Ontology annotations
Description: Any process that modulates the rate, frequency or extent of a type I interferon-mediated signaling pathway.
Identifier: GO:0060338
Synonyms: regulation of type I interferon-mediated signalling pathway
Parent terms: is a regulation of cytokine-mediated signaling pathway; is a regulation of innate immune response
Regulates: regulates type I interferon-mediated signaling pathway
Child terms with annotated genes: negative regulation of type I interferon-mediated signaling pathway (23); positive regulation of type I interferon-mediated signaling pathway (21)
Aspect: biological process
Evidence codes: IBA biological aspect of ancestor; ISO sequence orthology

Genes annotated directly (1):
- Cdc37 (cell division cycle 37, HSP90 cochaperone): acts upstream of or within, ISO | involved in, IBA

Further genes annotated to more specific terms (42):
- Adar (adenosine deaminase, RNA-specific)
- Cactin (cactin, spliceosome C complex subunit)
- Cnot7 (CCR4-NOT transcription complex, subunit 7)
- Dcst1 (DC-STAMP domain containing 1)
- Eif4e2 (eukaryotic translation initiation factor 4E family member 2)
- Fadd (Fas associated via death domain)
- Gigyf2 (GRB10 interacting GYF protein 2)
- Ikbke (inhibitor of nuclear factor kappa B kinase subunit epsilon)
- Irf3 (interferon regulatory factor 3)
- Irf7 (interferon regulatory factor 7)
- Isg15 (ISG15 ubiquitin-like modifier)
- Lsm14a (LSM14A mRNA processing body assembly factor)
- Mavs (mitochondrial antiviral signaling protein)
- Mettl3 (methyltransferase 3, N6-adenosine-methyltransferase complex catalytic subunit)
- Mir21 (microRNA 21)
- Mmp12 (matrix metallopeptidase 12)
- Mul1 (mitochondrial E3 ubiquitin protein ligase 1)
- Nlrc5 (NLR family, CARD domain containing 5)
- Oas1a (2'-5' oligoadenylate synthetase 1A)
- Oas3 (2'-5'-oligoadenylate synthetase 3)
- Ptpn2 (protein tyrosine phosphatase, non-receptor type 2)
- Rbm47 (RNA binding motif protein 47)
- Rnf185 (ring finger protein 185)
- Rnf220 (ring finger protein 220)
- Samhd1 (SAM and HD domain containing deoxynucleoside triphosphate triphosphohydrolase 1)
- Smim30 (small integral membrane protein 30)
- Stat2 (signal transducer and activator of transcription 2)
- Sting1 (stimulator of interferon response cGAMP interactor 1)
- Tbk1 (TANK-binding kinase 1)
- Trex1 (three prime repair exonuclease 1)
- Trim41 (tripartite motif-containing 41)
- Trim56 (tripartite motif containing 56)
- Trim6 (tripartite motif containing 6)
- Ttll12 (tubulin tyrosine ligase like 12)
- Ube2k (ubiquitin-conjugating enzyme E2K)
- Usp18 (ubiquitin specific peptidase 18)
- Usp27x (ubiquitin specific peptidase 27, X-linked)
- Usp29 (ubiquitin specific peptidase 29)
- Wnt5a (Wnt family member 5A)
- Ythdf2 (YTH N6-methyladenosine RNA binding protein F2)
- Ythdf3 (YTH N6-methyladenosine RNA binding protein F3)
- Zbp1 (Z-DNA binding protein 1)
